Disease: anorexia nervosa
Species: Mus musculus
Database: Alliance of Genome Resources disease annotations
Description: An eating disorder characterized by refusal to maintain a healthy body weight, and an obsessive fear of gaining weight due to a distorted self image.
Identifier: DOID:8689
Synonyms: AN; ANON
Parent terms: is a eating disorder
Evidence codes: IEA electronic annotation; TAS traceable author statement

Associated genes (4):
- Akap6 (A kinase anchor protein 6): implicated via orthology, IEA based on AKAP6 (Hsa)
- Htr4 (5 hydroxytryptamine (serotonin) receptor 4): implicated, TAS (Htr4<tm1Comp>) PMID:17913892
- Igfals (insulin-like growth factor binding protein, acid labile subunit): marker via orthology, IEA based on IGFALS (Hsa)
- Nr3c1 (nuclear receptor subfamily 3, group C, member 1): implicated via orthology, IEA based on NR3C1 (Hsa)
